# oral cavity cancer

Organism: Danio rerio
Source: Alliance of Genome Resources disease annotations
Evidence codes: IEA electronic annotation

A gastrointestinal system cancer that is located in the oral cavity.

Associated genes (13):
- cyp2y3 (cytochrome P450, family 2, subfamily Y, polypeptide 3): implicated via orthology, IEA based on CYP2E1 (Hsa)
- gstt1b (glutathione S-transferase theta 1b): implicated via orthology, IEA based on GSTT1 (Hsa)
- sod3b (superoxide dismutase 3, extracellular b): implicated via orthology, IEA based on SOD3 (Hsa)
- sox2 (SRY-box transcription factor 2): implicated via orthology, IEA based on SOX2 (Hsa)
- chrnb4 (cholinergic receptor nicotinic beta 4 subunit): implicated via orthology, IEA based on CHRNB4 (Hsa)
- cyp1a (cytochrome P450, family 1, subfamily A): implicated via orthology, IEA based on CYP1A1 (Hsa)
- gstt1a (glutathione S-transferase theta 1a): implicated via orthology, IEA based on GSTT1 (Hsa)
- sod3a (superoxide dismutase 3, extracellular a): implicated via orthology, IEA based on SOD3 (Hsa)
- si:zfos-411a11.2 (si:zfos-411a11.2): implicated via orthology, IEA based on CYP2E1 (Hsa)
- chrnb5a (cholinergic receptor, nicotinic, beta 5a): implicated via orthology, IEA based on CHRNB4 (Hsa)
- gstm.1 (glutathione S-transferase mu, tandem duplicate 1): implicated via orthology, IEA based on GSTM1 (Hsa)
- ada (adenosine deaminase): marker via orthology, IEA based on ADA (Hsa)
- gstm.2 (glutathione S-transferase mu tandem duplicate 2): implicated via orthology, IEA based on GSTM1 (Hsa)

Further genes annotated to more specific terms (154):
mhc1zda, egfra, slc3a2b, fanci, atp6v1c1b, clptm1l, bcl2b, si:ch73-383l1.1, map2k4b, cyp24a1, plaub, ccnd1, cdkn1a, gapdh, erbb2, wnt11f2, slc3a2a, ptgs1, chaf1b, ptpn13, rela, ccl38.6, calr, adipoqb, hgfb,
wnt11, bcl2l1, mhc1zba, fosb, mtus1b, erbb3b, camk2n1a, mhc1zfa, fancf, ptena, h2ax, barhl2, tet2, tp53, axin2, bhlhe41, cdc73, flt3, brinp3a.2, prdx2, brinp3b, erbb3a, fgfr3, rad21a, fosl1a,
atp6v1c1a, ddr1, ccl38.1, agap2, cbx2, fancl, birc5b, mmp9, mhc1zea, brinp2, arid2, mcph1, bcl2a, ccr2, ctnnd1, cav2, nuf2, ddr2a, fosl2, daxx, mhc1uma, atm, ptgis, fosab, erbb4b,
arpc1b, fosl2l, met, fancb, si:dkey-30c15.12, mhc1zja, ccl35.2, abl1, bub1ba, map2k4a, fosaa, il1rl1, dnmt3bb.3, junbb, skp2, uchl1, cdh1, bub1bb, brinp3a.1, plcg1, serpine1, dnmt3ba, il1b, mtus1a, gon4lb,
gsk3ba, jun, gstp1.1, slc7a11, ttr, slc7a5, fgfr4, slc1a5, fubp1, ezh2, junba, calr3a, dnmt3bb.2, gja1b, mhc1zca, birc5a, mhc1uba, birc2, il10, h2ax1, axin1, il13ra2, dock6, plaua, tnfa,
fat1b, gstp1.2, jund, kmt2d, fat1a, ccr11.1, fancm, adipoqa, ifng1, hp, il6, fosl1b, rad21b, tert, erbb4a, mthfr, camk2n2a, dnmt3bb.1, fancc, hgfa, gsk3bb, camk2n1b, zgc:158423, egfrb, fancg,
ddr2b, kdr, ptenb, gon4la

Identifier: DOID:8618
Synonyms: malignant neoplasm of floor of mouth
Parent terms: is a gastrointestinal system cancer; is a Mouth Neoplasms
Child terms with annotated genes: oral cavity carcinoma in situ (1); oral squamous cell carcinoma (113); lip cancer (1); tongue cancer (58); salivary gland cancer (7)
